Rest
Homo sapiens, Enrichr library PhenGenI Association 2021

Set type: genes mapped to variants associated with a trait
Resource: https://www.ncbi.nlm.nih.gov/gap/phegeni

Genes (127):
ACADM, ADTRP, AKAP19, ARHGAP22, ASB17, B3GAT2, BLM, BTF3P13, C12orf42, CAPZA3, CARD11, CCDC88C, CDC42, CDH13, CFAP20DC-AS1, CFAP418-AS1, CHST15, CNTN4, CNTN4-AS2, COL21A1, CTBP2P3, DPP10, DPP10-AS3, DUSP5P2, DYRK2,
EEF1A1P14, EGLN3, ELOVL4, EPHB1, ERC2, FHIT, GCLC, GLULP5, GMDS, GNA12, GRM7-AS3, GYPA, HHIP-AS1, HIVEP2, HMGB1P5, HNMT, HNRNPA1P20, HNRNPH1, HSP90AB2P, ITK, KIF26B, KMO, KRASP1, KRR1, KRT18P51,
L3MBTL1, LHFPL4, LINC00113, LINC01234, LINC01479, LINC01564, LINC01621, LOC101927354, LOC102724104, LRRK2, LYPD6, LYPLA1P3, METTL24, MIR548AG1, MIR587, MPHOSPH6, MRPS5P4, MSH4, NAB1, NBPF22P, NCSTNP1, NEMP2, NPM1P28, NRG3, PGDP2,
PLCB4, PTP4A1P4, RAI14, RANP7, RBMX2P4, RBMXP1, RCC2P7, RNA5SP105, RNA5SP156, RNA5SP73, RNU105B, RNU7-65P, RPA2P2, RPL15P21, RPL21P65, RPL23AP12, RPL23AP22, RPL26P21, RPL29P5, RPL7P6, RPS3AP9, RPSAP44, RPSAP64, SEMA6D, SGCD,
SHISA6, SMOC1, SNORD3F, SPATA31J1, SPTB, SPTLC3, SPTSSA, SQOR, SRIP1, SRSF6, STOML3, SUCO, TBX5, TMEM170B, TMEM74, TMEM97P2, TRA-AGC2-1, TRF-GAA4-1, TRHR, TRK-TTT3-5, TRM-CAT3-1, TSPAN5, TUBBP3, WWOX, YWHAQP1,
ZNF556, ZNF57
